Set: T69-Brown-Adipose Male 2W
Species: Rattus norvegicus
Database: Enrichr library MoTrPAC 2023
Set type: genes responding to endurance training in rat tissues
Resource: https://motrpac-data.org/

Up-regulated or higher (58):
AABR07000411.1, AABR07001392.1, AABR07028446.1, AABR07044001.4, AABR07049918.1, AABR07055864.2, AABR07070456.1, AC096301.1, AC114343.1, Acsbg1, Acy3, Adamts3, Cbs, Ccdc142, Ccdc162, Ccr3, Cd19, Cpne4, Cracr2b, Eqtn, Faim, Faim2, Fam50a, Frmpd1, Gns,
Grem1, Grin2c, Hes5, Hmgb1l2, Hsd17b14, Ido1, Kiss1r, Ly49i4, Marchf1, Mast4, Mchr1, Ms4a6bl1, Mtus2, Myh9, Npas4, Olig1, Pak6, Pde4c, Rps15al4, Serp2, Setd3, Shc4, Slc46a2, Slc7a11, Slco1a4,
Slpi-ps1, Smad9, Tal2, Themis, Tigd4, Tigit, Ttll9, Tub

Down-regulated or lower (51):
A630001G21Rikl, AABR07005985.2, AABR07012100.2, AABR07028523.1, AABR07028989.1, AABR07044416.1, AABR07050449.1, AABR07053710.1, Adgrb3, Ankrd66, AY172581.2, Bank1, Batf2, Cd5l, Cers1, Cfap418, Coch, Cyp17a1, Dcun1d2, Dmrtc2, Ehf, Erich3, Espnl, Etv4, Fat2,
Foxa3, Gpr55, Hmgb2-ps6, Ido2, Inpp5b, Jakmip1, Kiaa2012, Krt77, Kynu, LOC102554748, LOC108348096, Ltb4r2, Minar1, Ms4a4c, Myo5c, Or13c7e, Pilrb2l4, Pttg1, RF00017, Rnase6, Slamf1, Stk32a, Syt8, Tac4, Tead4l1,
Tspan32
